increased glutamic acid level
Mus musculus, Mouse Genome Informatics, Mammalian Phenotype annotations of single-gene genotypes

increase in the amount of glutamic acid (2-aminopentanedioic acid), a non-essential alpha-amino used in the biosynthesis of proteins; its anion form, glutamate, is the major excitatory neurotransmitter in the mammalian central nervous system and also serves as the metabolic precursor of gamma-aminobutyric acid (GABA), an inhibitory neurotransmitter

Identifier: MP:0030736
Synonyms: increased glutamate level
Parent terms: is a increased amino acid level; is a abnormal glutamic acid level

Genes whose perturbation gives this phenotype (5):
- Atp1a2 (ATPase, Na+/K+ transporting, alpha 2 polypeptide): Atp1a2<tm1.1Tmklh>/Atp1a2<+> PMID:26911348
- Dao (D-amino acid oxidase): Dao<G181R>/Dao<G181R> PMID:8100053
- Dglucy (D-glutamate cyclase): Dglucy<tm1b(KOMP)Wtsi>/Dglucy<tm1b(KOMP)Wtsi> PMID:28266638
- Pten (phosphatase and tensin homolog): Pten<tm1.1Yxy>/Pten<tm1.1Yxy> PMID:31291551
- Reep1 (receptor accessory protein 1): Reep1<Gt(OST398247)Tigm>/Reep1<Gt(OST398247)Tigm> PMID:27638887
